Set: NEDD4
Species: Homo sapiens
Database: Harmonizome dataset Hub Proteins Protein-Protein Interactions
Description: neural precursor cell expressed, developmentally down-regulated 4, E3 ubiquitin protein ligase.  (NCBI Entrez Gene Database, 4734)
Link: http://www.ncbi.nlm.nih.gov/gene/4734
Set type: hub protein
Association: protein-hub protein associations from aggregated protein-protein interaction data
Measurement: association by data aggregation

Genes (138):
- MAP1LC3B (microtubule associated protein 1 light chain 3 beta)
- GNA15 (G protein subunit alpha 15)
- WBP2 (WW domain binding protein 2)
- URI1 (URI1 prefoldin like chaperone)
- APP (amyloid beta precursor protein)
- CAD (carbamoyl-phosphate synthetase 2, aspartate transcarbamylase, and dihydroorotase)
- GABARAPL2 (GABA type A receptor associated protein like 2)
- ARPC1B (actin related protein 2/3 complex subunit 1B)
- UBA1 (ubiquitin like modifier activating enzyme 1)
- POLR2B (RNA polymerase II subunit B)
- TTYH3 (tweety family member 3)
- UBE2L3 (ubiquitin conjugating enzyme E2 L3)
- SMAD6 (SMAD family member 6)
- SMAD5 (SMAD family member 5)
- NFE2 (nuclear factor, erythroid 2)
- CASP3 (caspase 3)
- RALA (RAS like proto-oncogene A)
- SMURF2 (SMAD specific E3 ubiquitin protein ligase 2)
- ISG15 (ISG15 ubiquitin like modifier)
- SMAD2 (SMAD family member 2)
- MLANA (melan-A)
- EPS15 (epidermal growth factor receptor pathway substrate 15)
- ITCH (itchy E3 ubiquitin protein ligase)
- AP1G2 (adaptor related protein complex 1 subunit gamma 2)
- CD2BP2 (CD2 cytoplasmic tail binding protein 2)
- HNRNPU (heterogeneous nuclear ribonucleoprotein U)
- TRAF3 (TNF receptor associated factor 3)
- PFN1 (profilin 1)
- TRAF2 (TNF receptor associated factor 2)
- SMAD3 (SMAD family member 3)
- WAS (WASP actin nucleation promoting factor)
- RPL18A (ribosomal protein L18a)
- PXN (paxillin)
- PTEN (phosphatase and tensin homolog)
- AMOTL1 (angiomotin like 1)
- SLC6A3 (solute carrier family 6 member 3)
- RAC1 (Rac family small GTPase 1)
- EZR (ezrin)
- GNAQ (G protein subunit alpha q)
- CDC42 (cell division cycle 42)
- PTCH1 (patched 1)
- RUVBL1 (RuvB like AAA ATPase 1)
- MAPK3 (mitogen-activated protein kinase 3)
- UBC (ubiquitin C)
- YWHAB (tyrosine 3-monooxygenase/tryptophan 5-monooxygenase activation protein beta)
- ARRB2 (arrestin beta 2)
- N4BP2 (NEDD4 binding protein 2)
- PDCD6IP (programmed cell death 6 interacting protein)
- GABARAPL1 (GABA type A receptor associated protein like 1)
- SRSF7 (serine and arginine rich splicing factor 7)
- SMARCC1 (SWI/SNF related BAF chromatin remodeling complex subunit C1)
- AP2A1 (adaptor related protein complex 2 subunit alpha 1)
- GABARAP (GABA type A receptor-associated protein)
- NEDD4 (NEDD4 E3 ubiquitin protein ligase)
- LAPTM5 (lysosomal protein transmembrane 5)
- N4BP3 (NEDD4 binding protein 3)
- PRRG2 (proline rich and Gla domain 2)
- POLR2M (RNA polymerase II subunit M)
- TRAF1 (TNF receptor associated factor 1)
- PMEPA1 (prostate transmembrane protein, androgen induced 1)
- ADRB2 (adrenoceptor beta 2)
- HGS (hepatocyte growth factor-regulated tyrosine kinase substrate)
- CASP1 (caspase 1)
- UBE2D3 (ubiquitin conjugating enzyme E2 D3)
- RPS6KA3 (ribosomal protein S6 kinase A3)
- RAPGEF6 (Rap guanine nucleotide exchange factor 6)
- SCNN1A (sodium channel epithelial 1 subunit alpha)
- HNRNPL (heterogeneous nuclear ribonucleoprotein L)
- CASP6 (caspase 6)
- THRAP3 (thyroid hormone receptor associated protein 3)
- MAPK1 (mitogen-activated protein kinase 1)
- UBAP2L (ubiquitin associated protein 2 like)
- HNRNPK (heterogeneous nuclear ribonucleoprotein K)
- CASP7 (caspase 7)
- ERBB4 (erb-b2 receptor tyrosine kinase 4)
- CPSF6 (cleavage and polyadenylation specific factor 6)
- MAP1LC3C (microtubule associated protein 1 light chain 3 gamma)
- EPRS1 (glutamyl-prolyl-tRNA synthetase 1)
- AMPH (amphiphysin)
- GGA3 (golgi associated, gamma adaptin ear containing, ARF binding protein 3)
- POLR3A (RNA polymerase III subunit A)
- RPAP2 (RNA polymerase II associated protein 2)
- ARID1A (AT-rich interaction domain 1A)
- DDX3X (DEAD-box helicase 3 X-linked)
- WASL (WASP like actin nucleation promoting factor)
- WBP1 (WW domain binding protein 1)
- TTYH2 (tweety family member 2)
- IGF1R (insulin like growth factor 1 receptor)
- REPS2 (RALBP1 associated Eps domain containing 2)
- RNF11 (ring finger protein 11)
- GNB5 (G protein subunit beta 5)
- POLR2A (RNA polymerase II subunit A)
- DIAPH1 (diaphanous related formin 1)
- UBE2D2 (ubiquitin conjugating enzyme E2 D2)
- ARRB1 (arrestin beta 1)
- ANXA13 (annexin A13)
- CBLB (Cbl proto-oncogene B)
- POLR2E (RNA polymerase II, I and III subunit E)
- GPHN (gephyrin)
- SYK (spleen associated tyrosine kinase)
- HNRNPUL1 (heterogeneous nuclear ribonucleoprotein U like 1)
- NTRK1 (neurotrophic receptor tyrosine kinase 1)
- GRB10 (growth factor receptor bound protein 10)
- SH3KBP1 (SH3 domain containing kinase binding protein 1)
- MAP1LC3A (microtubule associated protein 1 light chain 3 alpha)
- CDC25C (cell division cycle 25C)
- PTPN12 (protein tyrosine phosphatase non-receptor type 12)
- DNM1 (dynamin 1)
- APBA1 (amyloid beta precursor protein binding family A member 1)
- IL2RG (interleukin 2 receptor subunit gamma)
- RPAP3 (RNA polymerase II associated protein 3)
- DHX30 (DExH-box helicase 30)
- SCNN1G (sodium channel epithelial 1 subunit gamma)
- RPS3A (ribosomal protein S3A)
- SMAD7 (SMAD family member 7)
- PLK2 (polo like kinase 2)
- ABL1 (ABL proto-oncogene 1, non-receptor tyrosine kinase)
- NDFIP1 (Nedd4 family interacting protein 1)
- LITAF (lipopolysaccharide induced TNF factor)
- PRPF8 (pre-mRNA processing factor 8)
- TP73 (tumor protein p73)
- NUDT21 (nudix hydrolase 21)
- SGK1 (serum/glucocorticoid regulated kinase 1)
- SCNN1B (sodium channel epithelial 1 subunit beta)
- NDFIP2 (Nedd4 family interacting protein 2)
- GNAS (GNAS complex locus)
- XRCC6 (X-ray repair cross complementing 6)
- SCN5A (sodium voltage-gated channel alpha subunit 5)
- POLR2C (RNA polymerase II subunit C)
- UBE2E1 (ubiquitin conjugating enzyme E2 E1)
- SKIL (SKI like proto-oncogene)
- EPN1 (epsin 1)
- CPSF1 (cleavage and polyadenylation specific factor 1)
- SCAMP3 (secretory carrier membrane protein 3)
- CFTR (CF transmembrane conductance regulator)
- DAZAP2 (DAZ associated protein 2)
- UBB (ubiquitin B)
- SMAD1 (SMAD family member 1)
